# cytoplasmic microtubule (GO:0005881)

Organism: Caenorhabditis elegans
Source: WormEnrichr library GO Cellular Component AutoRIF
Set type: genes linked to the term through PubMed papers that mention both

Genes (126):
- ajm-1 (Apical junction molecule;Apical junction molecule ajm-1)
- alg-1 (Protein argonaute-1)
- ari-1.1 (E3 ubiquitin-protein ligase ari-1.1)
- aspm-1 (Calponin-homology (CH) domain-containing protein)
- ccpp-1 (Cytosolic carboxypeptidase 1)
- ccpp-6 (Cytosolic carboxypeptidase 6)
- cct-5 (T-complex protein 1 subunit epsilon)
- cct-7 (T-complex protein 1 subunit eta)
- cdc-42 (Cell division control protein 42 homolog)
- cdk-1 (Cyclin-dependent kinase 1)
- ced-9 (Apoptosis regulator ced-9)
- che-12 (Crescerin-like protein che-12)
- cls-2 (Protein CLASP-2;TOG domain-containing protein)
- coel-1 (Tubulin-specific chaperone cofactor E-like protein)
- csnk-1 (Casein kinase I gamma)
- cul-2 (Cullin-2)
- cul-3 (Cullin family profile domain-containing protein;Cullin neddylation domain-containing protein;Cullin-3)
- cyk-1 (WAPL domain-containing protein)
- daf-16 (Forkhead box protein O)
- daf-4 (Cell surface receptor daf-4;Serine/threonine-protein kinase receptor;receptor protein serine/threonine kinase)
- dhc-1 (Dynein heavy chain, cytoplasmic)
- dlg-1 (Disks large homolog 1)
- dli-1 (Dynein light intermediate chain)
- dlk-1 (Mitogen-activated protein kinase kinase kinase dlk-1)
- dnc-1 (Dynactin subunit 1;Dynein associated protein domain-containing protein)
- egl-1 (Programmed cell death activator egl-1)
- egl-30 (Guanine nucleotide-binding protein subunit alpha)
- emr-1 (Emerin homolog 1)
- exc-5 (DH domain-containing protein)
- exc-6 (Excretory canal abnormal protein 6)
- F46C5.9 (WD_REPEATS_REGION domain-containing protein)
- fan-1 (Fanconi-associated nuclease;Fanconi-associated nuclease 1 homolog)
- goa-1 (Guanine nucleotide-binding protein G(o) subunit alpha)
- gpa-11 (Guanine nucleotide-binding protein alpha-11 subunit)
- gpa-16 (Guanine nucleotide-binding protein alpha-16 subunit)
- gpr-1 (G-protein regulator 1)
- gpr-2 (G-protein regulator 2)
- gsk-3 (Glycogen synthase kinase-3)
- hal-2 (Coiled-coil domain-containing protein)
- hal-3 (uncharacterized protein)
- hecd-1 (E3 ubiquitin-protein ligase;E3 ubiquitin-protein ligase hecd-1)
- hsf-1 (Heat shock transcription factor hsf-1)
- ifb-2 (Intermediate filament protein ifb-2)
- inft-2 (FH2 domain-containing protein)
- kin-19 (Casein kinase I isoform alpha)
- klp-15 (Kinesin motor domain-containing protein)
- klp-16 (Kinesin motor domain-containing protein)
- klp-18 (Kinesin motor domain-containing protein)
- klp-7 (Kinesin-like protein)
- lem-2 (LEM protein 2)
- lem-3 (Ankyrin repeat and LEM domain-containing protein 1 homolog)
- let-23 (Receptor tyrosine-protein kinase let-23;receptor protein-tyrosine kinase)
- let-502 (Rho-associated protein kinase let-502)
- let-99 (Protein let-99)
- lgg-1 (Protein lgg-1)
- lgg-2 (Protein lgg;Protein lgg-2)
- lig-4 (DNA ligase IV)
- lin-14 (Protein lin-14)
- lin-28 (Protein lin-28)
- lin-35 (Retinoblastoma-like protein homolog lin-35)
- lin-41 (Protein lin-41)
- lin-5 (Spindle apparatus protein lin-5)
- map-2 (Methionine aminopeptidase 2)
- mbk-2 (Dual specificity tyrosine-phosphorylation-regulated kinase mbk-2)
- mec-12 (Detyrosinated tubulin alpha-3 chain)
- mec-17 (Alpha-tubulin N-acetyltransferase 1;N-acetyltransferase domain-containing protein)
- mei-1 (Meiotic spindle formation protein mei-1)
- mei-2 (Meiotic spindle formation protein 2)
- mel-26 (Protein maternal effect lethal 26;Protein roadkill)
- mes-1 (Protein mes-1)
- mesp-1 (MEiotic SPindle)
- mex-5 (Zinc finger protein mex-5)
- mex-6 (Zinc finger protein mex-6)
- noca-1 (Non-centrosomal microtubule array protein 1)
- nud-2 (Protein nud-2)
- osm-3 (Osmotic avoidance abnormal protein 3)
- par-6 (Partitioning defective protein 6)
- pha-1 (F-box domain-containing protein;FTH domain-containing protein)
- pkc-3 (Protein kinase C-like 3)
- plk-1 (Serine/threonine-protein kinase plk-1)
- ppfr-1 (Serine/threonine-protein phosphatase 4 regulatory subunit 1)
- pph-6 (Serine/threonine-protein phosphatase 6 catalytic subunit)
- ptl-1 (Microtubule-associated protein)
- ptrn-1 (Patronin (microtubule-binding protein) homolog)
- rab-3 (Ras-related protein Rab-3)
- rab-5 (small monomeric GTPase)
- rab-7 (Ras-related protein Rab-7a)
- rad-51 (DNA repair protein RAD51 homolog)
- rfl-1 (NEDD8-activating enzyme E1 catalytic subunit)
- rhgf-1 (Guanine nucleotide exchange factor)
- rsa-1 (Serine/threonine-protein phosphatase 2A regulatory subunit rsa-1)
- rsa-2 (Regulator of spindle assembly protein 2)
- sas-1 (C2 domain-containing protein)
- sas-5 (Spindle assembly abnormal protein 5)
- sas-6 (Spindle assembly abnormal protein 6)
- sfa-1 (Branchpoint-bridging protein)
- skn-1 (BZIP domain-containing protein;Protein skinhead-1)
- skp-1 (mammalian SKIP (Ski interacting protein) homolog)
- sma-5 (Mitogen-activated protein kinase sma-5;Protein kinase domain-containing protein)
- spd-1 (Protein regulator of cytokinesis 1)
- spd-2 (Spindle-defective protein 2)
- spd-5 (Spindle-defective protein 5)
- sql-1 (GRIP domain-containing protein)
- src-1 (Tyrosine protein-kinase src-1)
- sun-1 (Sun domain-containing protein 1)
- sup-35 (Regulator of microtubule dynamics protein 1)
- sup-36 (SUPpressor)
- sup-37 (C2H2-type domain-containing protein)
- tba-6 (Tubulin alpha chain)
- tcc-1 (Ribosome-binding protein 1)
- tpxl-1 (TPX2 domain-containing protein)
- ttll-11 (Tubulin polyglutamylase ttll-11)
- txdc-9 (Thioredoxin domain-containing protein 9)
- ubc-18 (Ubiquitin-conjugating enzyme E2 ubc-18)
- unc-116 (Kinesin heavy chain)
- unc-83 (KASH domain-containing protein;Nuclear migration protein unc-83)
- unc-84 (Nuclear migration and anchoring protein unc-84)
- vab-10 (Calponin-homology (CH) domain-containing protein;GAR domain-containing protein;Microtubule-actin cross-linking factor 1;Nesprin-1;Spectrin beta chain)
- vab-19 (ANK_REP_REGION domain-containing protein)
- vps-39 (CNH domain-containing protein;Vacuolar protein sorting-associated protein 39 homolog)
- wrm-1 (Armadillo repeat-containing protein wrm-1)
- zen-4 (Kinesin-like protein)
- zyg-1 (putative serine/threonine-protein kinase zyg-1)
- zyg-12 (Zygote defective protein 12)
- zyg-8 (Serine/threonine-protein kinase zyg-8)
- zyg-9 (Zygote defective protein 9)
